Organism: Homo sapiens
Source: DoRothEA
Confidence scale: A (highest, curated) to E (lowest, predicted from motifs or co-expression)

Confidence A, negative mode of regulation (1):
IGFBP3

Confidence A, positive mode of regulation (12):
TGFBR2, GP6, HMOX1, ITGA2B, ID2, EYA3, ERG, FOS, TERT, GP9, MPL, GATA1

Transcription factor: FLI1 (Fli-1 proto-oncogene, ETS transcription factor)
